negative regulation of centriole replication
Mus musculus, Gene Ontology annotations

Any process that stops, prevents, or reduces the frequency, rate or extent of centriole replication.

Identifier: GO:0046600
Synonyms: down regulation of centriole replication; down-regulation of centriole replication; downregulation of centriole replication
Parent terms: is a negative regulation of centrosome duplication; is a regulation of centriole replication; is a negative regulation of organelle assembly
Regulates: negatively regulates centriole replication
Aspect: biological process
Evidence codes: IBA biological aspect of ancestor; IEA electronic annotation; IMP mutant phenotype; ISO sequence orthology; ISS sequence or structural similarity

Genes annotated directly (6):
- Kat2b (K(lysine) acetyltransferase 2B): involved in, ISS; IEA; ISO
- Rbm14 (RNA binding motif protein 14): involved in, IEA
- Saxo6 (stabilizer of axonemal microtubules 6): involved in, IEA; ISS; ISO
- Kat2a (K(lysine) acetyltransferase 2A): involved in, ISO
- Trim37 (tripartite motif-containing 37): involved in, ISS; IEA; ISO
- Cdk5rap2 (CDK5 regulatory subunit associated protein 2): involved in, IMP PMID:20627074; IBA
